Organism: Mus musculus
Source: MSigDB 2026.2.Mm, Mammalian Phenotype Ontology

Members (254):
Ebi3, Akip1, Sftpa1, Mbtps1, Il36g, Jchain, Ifitm3, Slfn2, Sting1, Uggt1, Ticam2, Tmprss2, Col1a1, Mmp9, Unc13d, Bsg, Zfyve1, Ap3b1, Lsm3, Apobec3, Usp49, Cxcl10, Nlrp6, Kctd9, Egfr,
Pycard, Nedd9, Irf3, Usp21, Cxcr3, Prf1, Plat, Gsdmd, Ptgdr, Slc38a8, Ptprc, Xaf1, Rab27a, Gt(ROSA)26Sor, Ifne, Sftpd, Il1b, Irf7, Nectin1, Rdur, Agbl5, Alox8, Ccr1, 1700016L21Rik, Trim13,
Ikbkb, Klra17, Ikbke, Il2, Trim35, Cpsf6, Il15, Socs1, Kdelr1, Irf9, Ifng, Rnaseh2a, Ubl7, Serpine1, H2-Ob, Spp1, Samd9l, Peli3, Fgl2, Olah, Trafd1, Il6, Nfe2, Sertad3, Rnf115,
Lgals8, Relb, Il34, Jak3, Ppp1r14c, Klrk1, Ifi207, Havcr2, Dgkz, Ncf1, Socs4, Ifih1, Lta, Ythdf3, Zdhhc11, Tnfrsf10b, Xpr1, Cd59a, Ifnar1, Ddx46, Ifnl3, Ifi44, Trim55, Klrc1, Myd88,
Rnf144b, Ifnar2, Ighm, Cfb, Zdhhc1, Ifnb1, Eif2ak4, Pla2g2d, Usp20, Foxn1, Marchf2, Lrrc8e, Lyset, Ccdc50, C3, Dicer1, Ptx3, Ace2, Tlr4, Gab2, Pik3cg, Mst1r, Wfdc1, Cxcr2, Mbp,
Plcg2, Zcchc3, Ube2s, AU040320, Znfx1, Fas, Trim40, Cd14, Snrnp40, Pik3cd, Ifit2, Marchf5, Ifngr1, Rinl, Ceacam1, Agbl4, Khsrp, Plp1, Klra8, Tlr9, Trim65, Serpinb9, Neurl3, H2-T23, Trim14,
Igdcc4, Otud6a, C4b, Ccr6, Cd274, Elf4, Adar, Trim7, Tnfrsf14, Lst1, Tlr3, Mavs, Rnf144a, Sarm1, Kcnj8, Cxcr4, Mxra8, Samhd1, Lrrc55os, Fasl, Ncr1, Bpifa1, Cimap2, Rnf39, Rnf122,
Tap1, Polg, Pias1, Cd8a, Cabin1, Ldlrad3, Oasl1, Cd4, Diaph1, Dhx58, Otud1, Msr1, Usp18, Flt3, Zbp1, Rtp4, Hcfc2, Dmd, Cgas, Trim29, Ddit3, Tlr2, Sh2d1a, Stat1, Nfkb1,
Zup1, Muc4, Psmb9, Bst2, Tnf, Irf8, Unc93b1, Ppm1d, Cd207, Ccr5, Grb2, Hps5, Rigi, Reg3g, Trim41, Atf2, Padi4, Otud3, Ccl3, Ifnlr1, Cd200r1, Irf1, Igha, Ddx60, Nlrx1,
Lyst, Nlrp9b, Aim2, Slamf1, Tmem41b, Stat2, Irf4, Stat6, Stx11, Kpna4, Zfp639, Ccr2, Eif2ak2, Dtnbp1, Plcb2, Rnasel, Sfn, Arhgef2, Dpp4, Tyk2, Gzmm, Tyrobp, Cd70, Il12a, Clec4g,
Ticam1, Setd3, Selenok, Ifit1

Gene list: MP_ABNORMAL_SUSCEPTIBILITY_TO_VIRAL_INFECTION
a change in the likelihood that an organism will develop ill effects from a viral infection or from components of or toxins produced by a virus
Exact source: MP:0020185
